Organism: Candida albicans SC5314
Source: Candida Genome Database phenotype annotations

Genes whose perturbation gives this phenotype (2):
- GAP2 (amino acid permease): null, homozygous diploid, classical genetics PMID:28028545
- NPR1 (serine/threonine protein kinase): null, homozygous diploid, classical genetics PMID:21278231

Phenotype: utilization of nitrogen source: decreased (phenylalanine)
Parent terms: is a utilization of nitrogen source: decreased
